# Piebaldism

Organism: Homo sapiens
Source: Harmonizome dataset DisGeNET Gene-Disease Associations
Set type: disease
Association: gene-disease associations curated from genetic association studies
Measurement: genetic association by data aggregation from genome-wide association and other genetic association studies

OMIM mapping confirmed by DO. [SN]. (Human Disease Ontology, DOID_3263)

Genes (31):
PTX3, TERT, CALCR, TYRP1, ASS1, KITLG, SNAI1, SNAI2, GABPA, LYST, MYO5A, RTEL1, TYR, CALR, SLC6A8, MLPH, FOXO1, PDGFRA, KIT, CLEC11A, LAMTOR2, RAB27A, NFE2L2, SPRED1, PAX3,
OCA2, ABO, MC1R, RET, UCN, MITF

Link: https://www.disgenet.org/browser/0/1/0/C0080024
